Organism: Dictyostelium discoideum
Source: Gene Ontology annotations
Aspect: molecular function
Evidence codes: IEA electronic annotation

Genes annotated directly (1):
- DDB_G0291872 (PARP-type zinc finger-containing protein): enables, IEA

Further genes annotated to more specific terms (2):
- uglA (uracil glycosylase)
- uglB (uracil glycosylase)

GO term: deaminated base DNA N-glycosylase activity
DNA N-glycosylase activity acting on deaminated bases.
Identifier: GO:0097506
Synonyms: deaminated base DNA glycosylase activity; DNA glycosylase activity acting on deaminated bases
Parent terms: is a DNA N-glycosylase activity
Child terms with annotated genes: uracil DNA N-glycosylase activity (3)
